Organism: Candida dubliniensis CD36
Source: Gene Ontology annotations
Aspect: biological process
Evidence codes: IEA electronic annotation

Genes annotated directly (2):
- ERF1 (translation termination factor eRF1): acts upstream of or within, IEA
- SUP35 (translation termination factor GTPase eRF3): acts upstream of or within, IEA

GO term: cytoplasmic translational termination
The process resulting in the release of a polypeptide chain from the ribosome in the cytoplasm, usually in response to a termination codon.
Identifier: GO:0002184
Parent terms: is a translational termination; part of cytoplasmic translation
